blood pressure determination
Homo sapiens, Harmonizome dataset GAD Gene-Disease Associations

disease cluster belonging to disease group cardiovascular (Genetic Association Database)

Set type: disease
Association: gene-disease associations curated from genetic association studies
Measurement: genetic association by data aggregation from genome-wide association and other genetic association studies

Genes (60):
ADAMTSL1, ADARB2, ADGRE2, ADGRE3, ADGRL3, ANKRD11, APCDD1, ASTN2, ATRN, BMPER, CCBE1, CD47, COL25A1, COQ6, CYP4F12, DDX60L, DNER, DYNC1H1, FAM161B, FAT1, GABRG3, GNRHR, HABP2, IGF2BP2, KCNIP4,
KICS2, KLF7, KLHL5, LDB2, MAGI2, MTX3, NRXN3, ODAM, PDSS2, PLCH1, PLXNA4, PRUNE2, RALYL, SCFD1, SCUBE1, SDK1, SEMA5A, SHLD1, SLC13A1, SLC1A6, SLC22A23, SLC6A2, SOHLH2, SORL1, STK39,
TBC1D16, TBC1D4, TCF7L2, THBS4, TMCO1, TRIM22, UBA6, USP2, WDR19, ZNF516
